Organism: Caenorhabditis elegans
Source: WormEnrichr library GO Biological Process GeneRIF Predicted zscore
Set type: genes predicted for the term from their co-expression with genes already linked to it

Genes (200):
aakg-1, aat-3, ace-2, aex-3, akap-1, apa-2, attf-4, B0198.3, bug-1, C24A8.6, C34F6.10, C44H9.5, cam-1, camt-1, cbp-1, cdh-1, cebp-1, ceh-14, cfi-1, ckr-2, cls-3, coh-1, cst-2, daf-3, daf-4,
daf-5, daf-8, dgk-1, dgk-3, dgk-5, dip-2, dnbp-1, dpy-21, dyn-1, dys-1, egl-10, egl-19, egl-2, egl-27, egl-8, epg-5, F28C1.3, F32B5.7, F39C12.1, F46H5.4, F54C8.6, F59E12.6, fln-2, fmil-1, fnip-2,
frm-7, frpr-19, gap-1, gbb-1, gck-4, gei-8, gfrl-1, gpb-1, gpcp-1, grk-2, hda-4, hecd-1, hgap-2, hif-1, hpo-11, ilcr-1, ist-1, jac-1, K09F5.6, K10C3.4, kcc-2, klp-4, kpc-1, let-526, let-765,
lin-14, lin-17, lin-59, lrk-1, lrp-2, lst-6, M02E1.1, madd-2, magi-1, mca-3, mdt-15, mgl-2, mig-38, mml-1, mnk-1, mpz-1, mrck-1, mrp-1, mrp-2, mtm-3, myrf-2, nca-2, ncr-1, nep-11, nhl-2,
nhl-3, nhr-119, nhr-88, nlr-1, nrx-1, nsy-1, nurf-1, nxf-1, ogt-1, olrn-1, par-1, pde-2, pek-1, pezo-1, piki-1, pis-1, pkn-1, plc-1, plx-1, plx-2, pqn-87, pry-1, ptl-1, ptp-1, ptp-3,
qui-1, R04E5.8, rbc-1, rbc-2, rga-9, rgs-6, rpi-2, rpm-1, sax-7, scd-1, sdc-3, sea-2, sel-2, set-16, shn-1, slo-1, sma-1, sma-9, spc-1, ssl-1, sup-37, syg-1, T04C9.1, T28B11.1, tax-6,
tbc-11, tbc-14, ten-1, tftc-1, toe-4, tol-1, tom-1, tpa-1, trk-1, trp-2, trpp-9, tub-2, twk-2, unc-10, unc-103, unc-104, unc-13, unc-16, unc-2, unc-26, unc-31, unc-32, unc-33, unc-34, unc-40,
unc-44, unc-51, unc-53, unc-70, unc-73, unc-79, unc-80, vab-1, vab-10, vab-15, vhp-1, vps-50, wdfy-3, xbx-5, Y39G10AR.11, Y43F8C.3, Y50D7A.8, Y54G2A.26, Y57G11C.18, Y64G10A.7, Y71G10AR.4, Y75B8A.6, zfh-2, zfp-1, zoo-1

Set: nuclear import (GO:0051170)
